TRP channels
Homo sapiens, Harmonizome dataset Reactome Pathways 2014

Link: http://www.reactome.org/PathwayBrowser/#/R-HSA-3295583
Set type: pathway

Genes (25):
MCOLN3, TRPA1, TRPM2, TRPV4, TRPV6, MCOLN1, TRPV5, TRPV3, TRPV2, TRPC7, TRPC4, TRPC3, TRPM7, TRPM1, TRPM3, TRPM5, TRPM6, MCOLN2, TRPC1, TRPC5, TRPM4, TRPM8, TRPV1, TRPC4AP, TRPC6
